Phenotype: normal cell cycle regulation during cellular response to latrunculin A
Species: Schizosaccharomyces pombe
Database: PomBase single-locus phenotype annotations
Description: A cellular response phenotype observed in the vegetative growth phase of the life cycle in which the regulation of the mitotic cell cycle in response to latrunculin A is normal (i.e. indistinguishable from wild type). Normally, cell cycle progression is slowed or arrested transiently following exposure to latrunculin A.
Identifier: FYPO:0005054
Synonyms: normal cell cycle regulation during cellular response to LatA; normal cell cycle regulation during cellular response to latrunculin A during vegetative growth; normal cell cycle regulation in response to latrunculin A; normal mitotic cell cycle regulation during cellular response to latrunculin A
Parent terms: is a normal regulation of mitotic cell cycle

Genes whose perturbation gives this phenotype (1):
- lsk1 (P-TEFb-associated cyclin-dependent protein kinase Lsk1): lsk1delta (deletion, microscopy) PMID:15537703
